Organism: Mus musculus
Source: MSigDB 2026.2.Mm, Mammalian Phenotype Ontology

Members (90):
- Adamts20 (ADAM metallopeptidase with thrombospondin type 1 motif 20)
- Gnaq (guanine nucleotide binding protein, alpha q polypeptide)
- Tyr (tyrosinase)
- Dock7 (dedicator of cytokinesis 7)
- Rad50 (RAD50 double strand break repair protein)
- Ten1 (TEN1 telomerase capping complex subunit)
- Pax3 (paired box 3)
- Hps6 (HPS6, biogenesis of lysosomal organelles complex 2 subunit 3)
- Gt(ROSA)26Sor (gene trap ROSA 26, Philippe Soriano)
- Slc45a2 (solute carrier family 45, member 2)
- Pfas (phosphoribosylformylglycinamidine synthase (FGAR amidotransferase))
- Atp7a (ATPase, copper transporting, alpha polypeptide)
- Ank1 (ankyrin 1, erythroid)
- Arpc1b (actin related protein 2/3 complex, subunit 1B)
- Kit (Kit proto-oncogene receptor tyrosine kinase)
- Spta1 (spectrin alpha, erythrocytic 1)
- Lyst (lysosomal trafficking regulator)
- Fryl (FRY like transcription coactivator)
- Spag9 (sperm associated antigen 9)
- Tal1 (T cell acute lymphocytic leukemia 1)
- Dsg4 (desmoglein 4)
- Brca1 (breast cancer 1, early onset)
- Mc1r (melanocortin 1 receptor)
- Recql4 (RecQ protein-like 4)
- Barx2 (BarH-like homeobox 2)
- Acd (adrenocortical dysplasia)
- Lmna (lamin A)
- Krt1 (keratin 1)
- Trp53 (transformation related protein 53)
- Ttc7 (tetratricopeptide repeat domain 7)
- Bace2 (beta-site APP-cleaving enzyme 2)
- Traf6 (TNF receptor-associated factor 6)
- Adamts9 (ADAM metallopeptidase with thrombospondin type 1 motif 9)
- Oca2 (oculocutaneous albinism II)
- Rps20 (ribosomal protein S20)
- Mitf (melanogenesis associated transcription factor)
- Aebp2 (AE binding protein 2)
- Mcoln3 (mucolipin 3)
- Alk (anaplastic lymphoma kinase)
- Chrng (cholinergic receptor, nicotinic, gamma polypeptide)
- Edaradd (EDAR associated via death domain)
- Hcfc1 (host cell factor C1)
- Eda (ectodysplasin-A)
- a (nonagouti)
- En1 (engrailed 1)
- Ap3b1 (adaptor-related protein complex 3, beta 1 subunit)
- Myo10 (myosin X)
- Ascl1 (achaete-scute family bHLH transcription factor 1)
- Fgfr2 (fibroblast growth factor receptor 2)
- Ptpn6 (protein tyrosine phosphatase, non-receptor type 6)
- Mdm4 (MDM4 regulator of p53)
- Rab38 (RAB38, member RAS oncogene family)
- Zfp141 (zinc finger protein 141)
- Bloc1s3 (biogenesis of lysosomal organelles complex-1, subunit 3)
- Kitl (kit ligand)
- Gna11 (guanine nucleotide binding protein, alpha 11)
- Hps4 (HPS4, biogenesis of lysosomal organelles complex 3 subunit 2)
- Sox10 (SRY (sex determining region Y)-box 10)
- Krt2 (keratin 2)
- Hps1 (HPS1, biogenesis of lysosomal organelles complex 3 subunit 1)
- Myo5a (myosin VA)
- Ece1 (endothelin converting enzyme 1)
- Rps12 (ribosomal protein S12)
- Krt76 (keratin 76)
- Egfr (epidermal growth factor receptor)
- Fscn1 (fascin actin-bundling protein 1)
- Rab27a (RAB27A, member RAS oncogene family)
- Ikbkg (inhibitor of kappaB kinase gamma)
- Krt4 (keratin 4)
- Rps19 (ribosomal protein S19)
- Braf (B-Raf proto-oncogene, serine/threonine kinase)
- Polh (polymerase (DNA directed), eta (RAD 30 related))
- Mysm1 (myb-like, SWIRM and MPN domains 1)
- Cbl (Cbl proto-oncogene)
- Rag1 (recombination activating 1)
- Ednrb (endothelin receptor type B)
- Gabrb3 (GABRB3, gamma-aminobutyric acid type A receptor subunit beta 3)
- Foxn1 (forkhead box N1)
- Rack1 (receptor for activated C kinase 1)
- Tpcn2 (two pore segment channel 2)
- Ctla4 (cytotoxic T-lymphocyte-associated protein 4)
- Mpzl3 (myelin protein zero-like 3)
- Snai2 (snail family zinc finger 2)
- Dst (dystonin)
- Hps5 (HPS5, biogenesis of lysosomal organelles complex 2 subunit 2)
- Vangl1 (VANGL planar cell polarity 1)
- Mdm2 (MDM2 proto-oncogene)
- Nf1 (neurofibromin 1)
- Rpl27a (ribosomal protein L27A)
- Slc24a5 (solute carrier family 24, member 5)

Gene list: MP_ABNORMAL_SKIN_PIGMENTATION
anomaly in the coloration of the skin due to changes in the amount, shape, or distribution of cells producing pigment
Exact source: MP:0002095
